# Basal ganglia necrosis

Organism: Homo sapiens
Source: Human Phenotype Ontology gene annotations

Death of cells in the basal ganglia. This finding can be confirmed by autopsy. It can be suspected with hyperintensities within the basal ganglia on FLAIR and T2-sequences on magnetic resonance imaging.

Genes with this phenotype in their diseases (3):
- LONP1 (lon peptidase 1, mitochondrial): Pyruvate dehydrogenase E1-alpha deficiency (ORPHA:79243, occasional)
- NDUFAF6 (NADH:ubiquinone oxidoreductase complex assembly factor 6): mitochondrial complex I deficiency, nuclear type 17 (OMIM:618239, 3/3)
- PDHA1 (pyruvate dehydrogenase E1 subunit alpha 1): Pyruvate dehydrogenase E1-alpha deficiency (ORPHA:79243, occasional)

Identifier: HP:0012128
Parent terms: is a Abnormal basal ganglia morphology
